GO term: histamine catabolic process
Species: Xenopus laevis
Database: Gene Ontology annotations
Description: The chemical reactions and pathways resulting in the breakdown of histamine, a physiologically active amine, found in plant and animal tissue and released from mast cells as part of an allergic reaction in humans.
Identifier: GO:0001695
Synonyms: histamine breakdown; histamine catabolism; histamine degradation
Parent terms: is a histamine metabolic process; is a biogenic amine catabolic process; is a imidazole-containing compound catabolic process
Aspect: biological process
Evidence codes: ISS sequence or structural similarity

Genes annotated directly (2):
- hnmt.L (histamine N-methyltransferase L homeolog): acts upstream of or within, ISS
- hnmt.S (histamine N-methyltransferase S homeolog): acts upstream of or within, ISS
